# 16627760-Table1

Organism: Homo sapiens
Source: Harmonizome dataset GeneSigDB Published Gene Signatures
Set type: PubMedID
Association: gene-PubMedID associations by PubMedID of publication reporting gene signature
Measurement: association by data aggregation

Genes (82):
- AKAP13 (A-kinase anchoring protein 13)
- ALX4 (ALX homeobox 4)
- ANKRD40 (ankyrin repeat domain 40)
- ASF1B (anti-silencing function 1B histone chaperone)
- BAIAP2 (BAR/IMD domain containing adaptor protein 2)
- CA12 (carbonic anhydrase 12)
- CASP8AP2 (caspase 8 associated protein 2)
- CD34 (CD34 molecule)
- CD69 (CD69 molecule)
- CD8B (CD8 subunit beta)
- CDC42EP3 (CDC42 effector protein 3)
- CLEC2B (C-type lectin domain family 2 member B)
- CNR1 (cannabinoid receptor 1)
- CTDSPL (CTD small phosphatase like)
- DDX60 (DExD/H-box helicase 60)
- DHX58 (DExH-box helicase 58)
- EEF2 (eukaryotic translation elongation factor 2)
- EHMT2 (euchromatic histone lysine methyltransferase 2)
- EIF3D (eukaryotic translation initiation factor 3 subunit D)
- EIF3L (eukaryotic translation initiation factor 3 subunit L)
- EIF4B (eukaryotic translation initiation factor 4B)
- EMP1 (epithelial membrane protein 1)
- ESPL1 (extra spindle pole bodies like 1, separase)
- FAU (FAU ubiquitin like and ribosomal protein S30 fusion)
- FBN2 (fibrillin 2)
- FXYD5 (FXYD domain containing ion transport regulator 5)
- IGHV3-7 (immunoglobulin heavy variable 3-7)
- IL12RB1 (interleukin 12 receptor subunit beta 1)
- INSM1 (INSM transcriptional repressor 1)
- ITGA6 (integrin subunit alpha 6)
- JAKMIP2 (janus kinase and microtubule interacting protein 2)
- KLF10 (KLF transcription factor 10)
- KLHL11 (kelch like family member 11)
- LMNB1 (lamin B1)
- MACO1 (macoilin 1)
- MRGBP (MRG domain binding protein)
- MRPL28 (mitochondrial ribosomal protein L28)
- MXRA7 (matrix remodeling associated 7)
- NDRG1 (N-myc downstream regulated 1)
- OLFML2A (olfactomedin like 2A)
- PALMD (palmdelphin)
- PDLIM2 (PDZ and LIM domain 2)
- POLD1 (DNA polymerase delta 1, catalytic subunit)
- RAB14 (RAB14, member RAS oncogene family)
- RAB1A (RAB1A, member RAS oncogene family)
- RNF139 (ring finger protein 139)
- RPL13 (ribosomal protein L13)
- RPL13A (ribosomal protein L13a)
- RPL22 (ribosomal protein L22)
- RPL27 (ribosomal protein L27)
- RPL37A (ribosomal protein L37a)
- RPL5 (ribosomal protein L5)
- RPL6 (ribosomal protein L6)
- RPL7 (ribosomal protein L7)
- RPLP0 (ribosomal protein lateral stalk subunit P0)
- RPS16 (ribosomal protein S16)
- RPS19 (ribosomal protein S19)
- RPS20 (ribosomal protein S20)
- RPS28 (ribosomal protein S28)
- RPS5 (ribosomal protein S5)
- RPS6 (ribosomal protein S6)
- RPS9 (ribosomal protein S9)
- RSL24D1 (ribosomal L24 domain containing 1)
- SLC38A2 (solute carrier family 38 member 2)
- SNN (stannin)
- SNORD58A (small nucleolar RNA, C/D box 58A)
- STAM (signal transducing adaptor molecule)
- SYPL1 (synaptophysin like 1)
- TBC1D15 (TBC1 domain family member 15)
- TCL6 (T cell leukemia/lymphoma 6)
- TMED2 (transmembrane p24 trafficking protein 2)
- TMEM131L (transmembrane 131 like)
- TMEM87A (transmembrane protein 87A)
- TNFSF13 (TNF superfamily member 13)
- TOMM20 (translocase of outer mitochondrial membrane 20)
- TPT1 (tumor protein, translationally-controlled 1)
- TRIM21 (tripartite motif containing 21)
- TTLL4 (tubulin tyrosine ligase like 4)
- VAMP3 (vesicle associated membrane protein 3)
- ZCCHC24 (zinc finger CCHC-type containing 24)
- ZNF135 (zinc finger protein 135)
- ZSCAN12 (zinc finger and SCAN domain containing 12)

Study: PMID:16627760
Link: http://genesigdb.org/genesigdb/signaturedetail.jsp?signatureId=16627760-Table1
